Set: hsa-miR-3605-3p
Species: Homo sapiens
Database: Harmonizome dataset TargetScan Predicted Nonconserved microRNA Targets
Link: http://www.targetscan.org/cgi-bin/targetscan/vert_70/targetscan.cgi?mirg=hsa-miR-3605-3p
Set type: microRNA
Association: target gene-microRNA associations predicted using nonconserved miRNA seed sequences
Measurement: association by computational motif search

Genes (108):
- UFSP2 (UFM1 specific peptidase 2)
- ADPRHL1 (ADP-ribosylhydrolase like 1)
- SMIM17 (small integral membrane protein 17)
- N4BP2L2 (NEDD4 binding protein 2 like 2)
- ASCL1 (achaete-scute family bHLH transcription factor 1)
- ELP3 (elongator acetyltransferase complex subunit 3)
- PAOX (polyamine oxidase)
- STPG2 (sperm tail PG-rich repeat containing 2)
- EPHX2 (epoxide hydrolase 2)
- LETM1 (leucine zipper and EF-hand containing transmembrane protein 1)
- BAALC (BAALC binder of MAP3K1 and KLF4)
- PDE2A (phosphodiesterase 2A)
- UBE2F (ubiquitin conjugating enzyme E2 F (putative))
- ARMC7 (armadillo repeat containing 7)
- ATP8A2 (ATPase phospholipid transporting 8A2)
- TLE5 (TLE family member 5, transcriptional modulator)
- MPO (myeloperoxidase)
- UNC119B (unc-119 lipid binding chaperone B)
- SS18L1 (SS18L1 subunit of BAF chromatin remodeling complex)
- TMEM266 (transmembrane protein 266)
- MED18 (mediator complex subunit 18)
- ARHGEF15 (Rho guanine nucleotide exchange factor 15)
- PRKRIP1 (PRKR interacting protein 1)
- DLC1 (DLC1 Rho GTPase activating protein)
- FST (follistatin)
- FRMD8 (FERM domain containing 8)
- DDX11 (DEAD/H-box helicase 11)
- ICOS (inducible T cell costimulator)
- ZNF33A (zinc finger protein 33A)
- TFAP4 (transcription factor AP-4)
- YIPF6 (Yip1 domain family member 6)
- DAND5 (DAN domain BMP antagonist family member 5)
- UNC45A (unc-45 myosin chaperone A)
- LATS2 (large tumor suppressor kinase 2)
- HOGA1 (4-hydroxy-2-oxoglutarate aldolase 1)
- TMEM216 (transmembrane protein 216)
- CRYL1 (crystallin lambda 1)
- KCNK3 (potassium two pore domain channel subfamily K member 3)
- FAM124A (family with sequence similarity 124 member A)
- C3orf52 (chromosome 3 open reading frame 52)
- PNPLA1 (patatin like domain 1, omega-hydroxyceramide transacylase)
- LRRTM4 (leucine rich repeat transmembrane neuronal 4)
- C9orf163 (chromosome 9 putative open reading frame 163)
- POMT2 (protein O-mannosyltransferase 2)
- EDN1 (endothelin 1)
- SERF1B (small EDRK-rich factor 1B)
- TSPAN9 (tetraspanin 9)
- HSPA12A (heat shock protein family A (Hsp70) member 12A)
- EXOC2 (exocyst complex component 2)
- ZNF48 (zinc finger protein 48)
- ANKRD13B (ankyrin repeat domain 13B)
- SERF1A (small EDRK-rich factor 1A)
- SLC24A4 (solute carrier family 24 member 4)
- FCHO1 (FCH and mu domain containing endocytic adaptor 1)
- TSPAN18 (tetraspanin 18)
- FIS1 (fission, mitochondrial 1)
- SIDT1 (SID1 transmembrane family member 1)
- IQCJ (IQ motif containing J)
- SEMA3G (semaphorin 3G)
- CHST6 (carbohydrate sulfotransferase 6)
- ZC3H12D (zinc finger CCCH-type containing 12D)
- FKBP14 (FKBP prolyl isomerase 14)
- GPER1 (G protein-coupled estrogen receptor 1)
- ASIC4 (acid sensing ion channel subunit family member 4)
- MAPK14 (mitogen-activated protein kinase 14)
- MFSD1 (major facilitator superfamily domain containing 1)
- LINC03040 (long independently transcribed non-coding RNA 3040)
- CARINH (colitis associated IRF1 antisense regulator of intestinal homeostasis)
- TMEM250 (transmembrane protein 250)
- GABRB2 (gamma-aminobutyric acid type A receptor subunit beta2)
- MEGF6 (multiple EGF like domains 6)
- SOX1 (SRY-box transcription factor 1)
- P2RX6 (purinergic receptor P2X 6)
- HPS4 (HPS4 biogenesis of lysosomal organelles complex 3 subunit 2)
- AGMAT (agmatinase (putative))
- ZNF607 (zinc finger protein 607)
- ZBTB42 (zinc finger and BTB domain containing 42)
- DMRT1 (doublesex and mab-3 related transcription factor 1)
- ZYG11A (zyg-11 family member A, cell cycle regulator)
- FAM168B (family with sequence similarity 168 member B)
- FLT4 (fms related receptor tyrosine kinase 4)
- INHBB (inhibin subunit beta B)
- FSTL1 (follistatin like 1)
- PHF20L1 (PHD finger protein 20 like 1)
- CAMK2N2 (calcium/calmodulin dependent protein kinase II inhibitor 2)
- KCNH5 (potassium voltage-gated channel subfamily H member 5)
- SLC6A17 (solute carrier family 6 member 17)
- KIF3C (kinesin family member 3C)
- OGFOD2 (2-oxoglutarate and iron dependent oxygenase domain containing 2)
- TMEM184A (transmembrane protein 184A)
- LIMD2 (LIM domain containing 2)
- ATP13A4 (ATPase 13A4)
- ZNRF1 (zinc and ring finger 1)
- LRTM2 (leucine rich repeat transmembrane protein 2)
- PID1 (phosphotyrosine interaction domain containing 1)
- ELAVL3 (ELAV like RNA binding protein 3)
- ZNF395 (zinc finger protein 395)
- EIF4H (eukaryotic translation initiation factor 4H)
- EXOG (exo/endonuclease G)
- FAM193A (family with sequence similarity 193 member A)
- CDC34 (cell division cycle 34, ubiquitin conjugating enzyme)
- GPR108 (G protein-coupled receptor 108)
- KDM6B (lysine demethylase 6B)
- MICAL3 (microtubule associated monooxygenase, calponin and LIM domain containing 3)
- IL20RB (interleukin 20 receptor subunit beta)
- FSTL3 (follistatin like 3)
- GNPDA1 (glucosamine-6-phosphate deaminase 1)
- MOCS3 (molybdenum cofactor synthesis 3)
